Organism: Homo sapiens
Source: Enrichr library Rare Diseases AutoRIF Gene Lists
Set type: genes associated with a disease
Resource: https://amp.pharm.mssm.edu/geneshot/

Genes (101):
ACE ACR ADM AFP ANG APP BAD BCR C2 C3 C4A C4B C5 CA2 CCL19 CCL2 CCL21 CCR7 CD163 CD19 CD1A CD28 CD34 CD4 CD40
CD5 CD59 CD68 CD80 CD86 CEACAM5 CFP CHD4 CIC CMAS CRP CXCL10 CXCL9 CXCR3 DMD DYSF EXOSC10 FAS FASLG FOXP3 GAN GLA GPT HLA-A HLA-B
HLA-DQA1 HLA-DQB1 HLA-DRA HLA-DRB1 HMGB1 HMGCR HP ICAM1 ICOS IDE IFIH1 IL10 IL15 IL17C IL18 IL6 ITCH KIT KL KY LAT MAL MARS1 MIP MORC3
MPO MSC MUC1 MX1 NT5C1A PAH PALM PCNA POLE POMC PRKN REN RHO RO60 SNRPF SNRPN SSB TGFB1 TLR3 TLR4 TLR9 TNF TRIM33 VWF XRCC5
XRCC6

Gene list: Polymyositis
